Organism: Caenorhabditis elegans
Source: Alliance of Genome Resources disease annotations
Evidence codes: IEA electronic annotation

Associated genes (1):
- dpy-22 (Mediator of RNA polymerase II transcription subunit 12): implicated via orthology, IEA based on MED12 (Hsa)

Disease: syndromic X-linked intellectual disorder Lujan-Fryns-type
A syndromic X-linked intellectual disability that is characterized by a tall, marfanoid stature, distinct facial dysmorphism and behavioral problems and that has material basis in hemizygous mutation in the MED12 gene on chromosome Xq13. Opitz-Kaveggia syndrome is an allelic disorder with an overlapping phenotype.
Identifier: DOID:0080985
Synonyms: Lujan-Fryns syndrome; Lujan syndrome; Marfanoid habitus, mild general hypotonia, hypernasal voice, normal testicular size, and distinct craniofacial anomalies; MRXSLF; syndromic X-linked intellectual developmental disorder, Lujan-Fryns type; X-Linked Intellectual Deficit with Marfanoid Habitus
Parent terms: is a syndromic X-linked intellectual disability; is a X-linked recessive disease; is a Marfan syndrome; is a Craniofacial Abnormalities
